Stress-induced polymorphic ventricular tachycardia
Homo sapiens, DisGeNET, curated associations

UMLS: C2677794
Class: Disease or Syndrome

Associated genes (4):
- CASQ2 (calsequestrin 2): score 0.95; CTD, GENOMICS_ENGLAND, UNIPROT; 7 papers
- RYR2 (ryanodine receptor 2): score 0.42; CTD; 2 papers
- CALM1 (calmodulin 1): score 0.30; CTD; 0 papers
- TECRL (trans-2,3-enoyl-CoA reductase like): score 0.30; CTD; 0 papers
